Lacunicambarus ludovicianus: curated Gene Ontology annotations
Source: UniProt-GOA
Evidence codes: ISS sequence or structural similarity

plasma membrane (cellular component, GO:0005886)
- RHO (Rhodopsin): located in, ISS
